microRNA set: follicle-stimulating hormone complex (GO:0016914)
Species: Sus scrofa
Database: miEAA, GO Annotations indirect mature

microRNAs (1):
ssc-miR-361-3p
